Organism: Homo sapiens
Source: Enrichr library DisGeNET
Set type: genes associated with a disease
Resource: https://www.disgenet.org

Genes (60):
ADA ATM AZGP1 BLM BLNK BTK CCDC40 CCL5 CD79A CD79B CFAP298 CFTR CSF2 CTLA4 CYBA CYBB DNAAF1 DNAAF3 DNAAF4 DNAI1 DNMT3B DRC1 DRC2 FCGR3A FMR1
HIF1A HLA-DPB1 IGHM IGLL1 IL13 IL1A IL1B IL2RG IL3 IL5 LRRC8A MET MUC5AC MUC5B NBN NCF1 NCF2 NCF4 NME8 ODAD2 PIK3R1 PIP PNP PPP1R9B PRTN3
PTGDS PTPN22 RAG2 RSPH1 RUNX2 SPAG1 TCF3 WAS WIPF1 ZMYND10

Gene set: Sinusitis
